GO term: regulation of glucose metabolic process
Species: Pseudomonas aeruginosa PAO1
Database: Gene Ontology annotations
Description: Any process that modulates the rate, frequency or extent of glucose metabolism. Glucose metabolic processes are the chemical reactions and pathways involving glucose, the aldohexose gluco-hexose.
Identifier: GO:0010906
Synonyms: regulation of glucose metabolism
Parent terms: is a regulation of carbohydrate metabolic process; is a regulation of small molecule metabolic process
Regulates: regulates glucose metabolic process
Aspect: biological process
Evidence codes: IMP mutant phenotype

Genes annotated directly (1):
- gntR (GntR family transcriptional regulator): involved in, IMP PMID:28752954
